# ErbB-3 class receptor binding

Organism: Mus musculus
Source: Gene Ontology annotations
Aspect: molecular function
Evidence codes: IDA direct assay; IEA electronic annotation; ISO sequence orthology; ISS sequence or structural similarity

Binding to the protein-tyrosine kinase receptor ErbB-3/HER3.

Genes annotated directly (6):
- Nrg1 (neuregulin 1): enables, ISO
- Cdk5 (cyclin dependent kinase 5): enables, IDA PMID:11276227
- Pik3r1 (phosphoinositide-3-kinase regulatory subunit 1): enables, ISS; IEA; ISO
- Nrg2 (neuregulin 2): enables, ISO
- Erbb2 (erb-b2 receptor tyrosine kinase 2): enables, IEA; ISO
- Erbb3 (erb-b2 receptor tyrosine kinase 3): enables, IEA; ISO

Identifier: GO:0043125
Synonyms: HER3 receptor binding
Parent terms: is a signaling receptor binding
